# negative regulation of protein refolding

Organism: Canis lupus familiaris
Source: Gene Ontology annotations
Aspect: biological process
Evidence codes: IEA electronic annotation

Any process that decreases the rate, frequency, or extent of protein refolding. Protein refolding is the process carried out by a cell that restores the biological activity of an unfolded or misfolded protein, using helper proteins such as chaperones.

Genes annotated directly (1):
- SNRNP70 (small nuclear ribonucleoprotein U1 subunit 70): involved in, IEA

Identifier: GO:0061084
Parent terms: is a regulation of protein refolding; is a negative regulation of protein folding
Regulates: negatively regulates protein refolding
